# myofibrillar myopathy 6

Organism: Danio rerio
Source: Alliance of Genome Resources disease annotations
Evidence codes: IEA electronic annotation; TAS traceable author statement

A myofibrillar myopathy that is characterized by onset in the first decade of progressive generalized and proximal muscle weakness, respiratory insufficiency, cardiomyopathy, and skeletal deformities related to muscle weakness and that has material basis in heterozygous mutation in the BAG3 gene on chromosome 10q26.

Associated genes (1):
- bag3 (BAG cochaperone 3): implicated, TAS PMID:25273835; TAS (mnu10) PMID:33030392 | implicated via orthology, IEA based on BAG3 (Hsa)

Identifier: DOID:0080097
Synonyms: BAG3-related myofibrillar myopathy; MFM6
Parent terms: is a autosomal dominant disease; is a myofibrillar myopathy
